plus-end-directed vesicle transport along microtubule
Sus scrofa, Gene Ontology annotations

The directed movement of a vesicle towards the plus end of a microtubule, mediated by motor proteins. This process begins with the attachment of a vesicle to a microtubule, and ends when the vesicle reaches its final destination.

Identifier: GO:0072383
Synonyms: microtubule plus-end-directed vesicle localization
Parent terms: is a vesicle transport along microtubule; is a plus-end-directed organelle transport along microtubule
Aspect: biological process
Evidence codes: IBA biological aspect of ancestor

Genes annotated directly (1):
- FYCO1 (FYVE and coiled-coil domain autophagy adaptor 1): involved in, IBA
